# Diabetic encephalopathy

Organism: Homo sapiens
Source: DisGeNET, all sources
Class: Disease or Syndrome

Score 0.1 to 0.3 (6):
AGER, APP, DUSP1, GSK3B, NGFR, PPARG

Score below 0.1, mostly text-mined (15):
- LCN2 (lipocalin 2)
- PIK3CA (phosphatidylinositol-4,5-bisphosphate 3-kinase catalytic subunit alpha)
- PIK3CB (phosphatidylinositol-4,5-bisphosphate 3-kinase catalytic subunit beta)
- PIK3CD (phosphatidylinositol-4,5-bisphosphate 3-kinase catalytic subunit delta)
- PIK3CG (phosphatidylinositol-4,5-bisphosphate 3-kinase catalytic subunit gamma)
- NLRP3 (NLR family pyrin domain containing 3)
- CLCN3 (Cl-/H+ antiporter 3)
- GLO1 (glyoxalase I)
- MAPT (microtubule associated protein tau)
- NFE2L2 (NFE2 like bZIP transcription factor 2)
- PPID (peptidylprolyl isomerase D)
- TNF (tumor necrosis factor)
- PPIF (peptidylprolyl isomerase F)
- SIRT1 (sirtuin 1)
- MIR384 (microRNA 384)

UMLS: C1868773
